Organism: Mus musculus
Source: Rat Genome Database disease ontology annotations
Evidence codes: IAGP association of genotype and phenotype; ISO sequence orthology

Genes annotated directly (3):
- Elp4 (elongator acetyltransferase complex subunit 4): ISO from ClinVar
- Wt1 (WT1 transcription factor): ISO from ClinVar PMID:11182928
- Pax6 (paired box 6): IAGP from MouseDO; ISO from OMIM; ISO from ClinVar PMID:10234503

Disease: aniridia 1
An aniridia that has material basis in heterozygous mutation in the PAX6 gene on chromosome 11p13. Additional ocular anomalies are also common.
Identifier: DOID:0070532
Synonyms: AN1; cataracts, congenital, with late-onset corneal dystrophy
Parent terms: is a autosomal dominant disease; is a aniridia; is a corneal dystrophy; is a cataract
